16574658-SuppTable1
Homo sapiens, Harmonizome dataset GeneSigDB Published Gene Signatures

Study: PMID:16574658
Link: http://genesigdb.org/genesigdb/signaturedetail.jsp?signatureId=16574658-SuppTable1
Set type: PubMedID
Association: gene-PubMedID associations by PubMedID of publication reporting gene signature
Measurement: association by data aggregation

Genes (375):
ABHD3, ABTB2, ACKR3, ACSL3, ACYP2, ADAM17, ADAMTS1, ADCY9, ADGRG1, ADM, AGAP1, AIMP2, AKR1A1, AMMECR1, AMOTL2, ANAPC5, ANP32E, ANTKMT, AP1S2, APEH, ARID5B, ASNS, ASPH, ATF3, ATG14,
AURKA, AXL, BAMBI, BAX, BMP6, BOP1, BPGM, BRD2, BRD9, BTG1, CAMSAP1, CAMSAP2, CANT1, CAV2, CBLB, CBS, CCNF, CCNJ, CD47, CDA, CDC6, CDH10, CDKN1A, CDKN1C, CEP70,
CHAF1A, CHPT1, CITED2, CLEC2B, CNOT6, CNPPD1, COL1A1, CPM, CREB1, CREM, CROCCP2, CTC-338M12.4, CTH, CTNND1, CYP27B1, DARS1, DCP2, DDB2, DDHD2, DDR1, DDX11, DENND3, DHFR, DHX15, DICER1,
DKK1, DLG5, DNAJB6, DNAJB9, DNMBP, DTYMK, DUS1L, DUSP5, DYRK1A, ECEL1, ECPAS, EDF1, EFCAB14, EFHD2, EFNA1, EHD1, EIF2AK2, EIF2AK3, EIF3A, EIF4EBP1, ELF3, ELF4, EMC8, EML4, EPB41L4B,
EPHB4, ERAP1, ERF, ETS2, EXPH5, FAAP100, FAM13B, FAM53C, FAS, FBXL18, FDX1, FECH, FEM1B, FEM1C, FHL1, FKBP14, FMNL1, FOLR1, FOSL2, FOXK2, FRAT2, FRMD4B, FUBP1, GABARAPL1, GABARAPL3,
GADD45A, GADD45B, GARS1, GATD3, GCH1, GDPD5, GNAS, GPNMB, GPRC5C, GRK5, GRSF1, GSN, H1-0, H1-2, H2AC19, H2BC12, H2BC5, HBP1, HERC1, HEY1, HIGD1A, HIRA, HMOX1, HNRNPA3, HOXC13,
HSPB7, HSPB8, HSPBAP1, ID2, IFRD1, INPPL1, INTS6, IPO7, JOSD1, JUNB, KANK2, KATNB1, KCNN4, KDM3A, KHSRP, KLF4, KLHL23, KLHL24, LAMA5, LARP4, LBR, LIFR, LIG3, LONP1, LRP8,
LRRC14, LXN, MAD1L1, MALT1, MAP1LC3B, MAP7D1, MAPKAPK2, MBD1, MBNL1, MDM2, ME1, ME2, MED1, MEIS1, METRN, MEX3D, MKNK2, MN1, MRPL42, MSX1, MTCL1, MTDH, MTF2, MX2, MYO19,
NAGLU, NDRG1, NEDD4L, NF1, NFE2L1, NGRN, NIT2, NR1D2, NSMAF, NTS, NUBP2, OGA, OGG1, OSBPL8, OTULINL, P4HA2, PALLD, PANK4, PATZ1, PAWR, PCDH7, PCLAF, PCNT, PDE2A, PEA15,
PFDN6, PHB1, PHF10, PHLDA3, PHLPP1, PICALM, PIK3R3, PILRB, PIM1, PITX1, PJA2, PKN2, PLK2, PLPP3, PNN, POGLUT2, POLG, POLR3G, PPM1D, PPP1R12A, PPP3CA, PPP3CB, PRDM4, PRRC2B, PSAT1,
PSPH, PTBP2, PTEN, PTER, PTMA, PTPRF, PTTG1IP, PUM3, PXDC1, RAB3GAP1, RABL6, RARA, RASSF1, RASSF9, RB1CC1, RBM47, RBPMS, RC3H2, RCAN1, RCBTB2, RDH11, REPS2, RETREG2, RGS2, RHOB,
RHOBTB1, RHOC, RHOQ, RIOK3, RMND5A, RNF13, RNF44, RO60, RPL22, RPS21, RSRP1, RTN2, RYBP, RYK, SAP30L, SAT1, SCRN3, SDC1, SDF2L1, SEC61A2, SEPTIN6, SF3A2, SF3B3, SFSWAP, SH3GL2,
SLC16A1, SLC16A3, SLC19A1, SLC25A10, SLC29A1, SLC2A3, SLC35A2, SLC35E3, SLK, SMTN, SNAI2, SNAP25, SNHG32, SNX11, SOX13, SPAG9, SPCS3, SPTAN1, SRD5A1, SREK1IP1, SRGN, SSX2B, SSX2IP, ST3GAL4, ST6GAL1,
ST7, STS, STX6, SUB1, TCF25, TFPI, THOP1, TIMP3, TLE3, TLE6, TMBIM1, TMED7, TMEM87A, TMPO, TNFAIP2, TNFSF9, TPM1, TRAFD1, TRGC2, TRIB1, TRIM29, TRIO, TSC22D3, TSFM, TSPAN12,
TSPAN4, TST, TTC17, TUFT1, TUG1, TXNIP, UBR5, UPF1, UPP1, UROD, USP36, VCPKMT, VPS37C, WASHC3, WASL, WDR45, ZFTA, ZMYM2, ZMYND11, ZNF395, ZNF580, ZNF767P, ZXDA, ZXDB, ZZEF1
